Organism: Homo sapiens
Source: miEAA, NPInter mature

microRNAs (1):
- hsa-miR-106a-3p

microRNA set: RP11-796I2.2
